Organism: Mus musculus
Source: miEAA, GO Annotations indirect mature

microRNAs (15):
mmu-let-7i-5p, mmu-miR-142a-3p, mmu-miR-146a-5p, mmu-miR-181b-5p, mmu-miR-200b-3p, mmu-miR-208a-5p, mmu-miR-223-3p, mmu-miR-329-3p, mmu-miR-340-5p, mmu-miR-362-3p, mmu-miR-410-5p, mmu-miR-425-5p, mmu-miR-466l-3p, mmu-miR-466q, mmu-miR-98-5p

microRNA set: negative regulation of chemokine production (GO:0032682)
